# interleukin-23 complex

Organism: Bos taurus
Source: Gene Ontology annotations
Aspect: cellular component
Evidence codes: IBA biological aspect of ancestor; IEA electronic annotation

A protein complex that is composed of an interleukin-23 alpha (p19, product of the IL23A gene) and an interleukin-12 beta (p40, product of the IL12B gene) subunit and is secreted into the extracellular space.

Genes annotated directly (2):
- IL12B (interleukin 12B): part of, IEA
- IL23A (interleukin 23 subunit alpha): part of, IBA; IEA

Identifier: GO:0070743
Synonyms: IL-23 complex
Parent terms: is a extracellular protein-containing complex
